hydranencephaly
Mus musculus, Alliance of Genome Resources disease annotations

A congenital condition where the greater portions of the cerebral hemispheres and CORPUS STRIATUM are replaced by CSF and glial tissue. The meninges and the skull are well formed, which is consistent with earlier normal embryogenesis of the telencephalon. Bilateral occlusions of the internal carotid arteries in utero is a potential mechanism. Clinical features include intact brainstem reflexes without evidence of higher cortical activity. (Menkes, Textbook of Child Neurology, 5th ed, p307)

Identifier: DOID:4626
Synonyms: Cerebral Hemispheres, Absence, Congenital; Congenital Absence of Cerebral Hemispheres; Hemihydranencephaly; Hydranencephaly with Proliferative Vasculopathy
Parent terms: is a anencephaly
Child terms with annotated genes: multinucleated neurons, anhydramnios, renal dysplasia, cerebellar hypoplasia and hydranencephaly (1); proliferative vasculopathy and hydranencephaly-hydrocephaly syndrome (5)
Evidence codes: IEA electronic annotation

Associated genes (1):
- Cep55 (centrosomal protein 55): implicated via orthology, IEA based on cep55l (Dre)

Further genes annotated to more specific terms (5):
AU018091, Flvcr2, Slc7a1, Slc7a2, Slc7a3
